Organism: Homo sapiens
Source: Harmonizome dataset GeneRIF Biological Term Annotations
Set type: biological term
Association: gene-biological term associations from literature-supported statements describing functions of genes
Measurement: association by literature curation

Genes (117):
- FLT3 (fms related receptor tyrosine kinase 3)
- GRIA1 (glutamate ionotropic receptor AMPA type subunit 1)
- BCAR1 (BCAR1 scaffold protein, Cas family member)
- IFNAR2 (interferon alpha and beta receptor subunit 2)
- TGM2 (transglutaminase 2)
- GJA1 (gap junction protein alpha 1)
- DCPS (decapping enzyme, scavenger)
- IGF1 (insulin like growth factor 1)
- NOS2 (nitric oxide synthase 2)
- PLG (plasminogen)
- VCL (vinculin)
- STRADA (STE20 related adaptor alpha)
- STIM1 (stromal interaction molecule 1)
- TF (transferrin)
- ELN (elastin)
- RAD23A (RAD23 nucleotide excision repair protein A)
- KCNQ1 (potassium voltage-gated channel subfamily Q member 1)
- NUP50 (nucleoporin 50)
- RARG (retinoic acid receptor gamma)
- ITGAM (integrin subunit alpha M)
- TERF1 (telomeric repeat binding factor 1)
- S100A16 (S100 calcium binding protein A16)
- PRKCA (protein kinase C alpha)
- POLM (DNA polymerase mu)
- GJB2 (gap junction protein beta 2)
- DDX19B (DEAD-box helicase 19B)
- STX1A (syntaxin 1A)
- SCN5A (sodium voltage-gated channel alpha subunit 5)
- CFTR (CF transmembrane conductance regulator)
- GCK (glucokinase)
- CHMP4A (charged multivesicular body protein 4A)
- EPHB4 (EPH receptor B4)
- IL2 (interleukin 2)
- GCNT1 (glucosaminyl (N-acetyl) transferase 1)
- RNF20 (ring finger protein 20)
- DCK (deoxycytidine kinase)
- BAIAP2 (BAR/IMD domain containing adaptor protein 2)
- NF2 (NF2, moesin-ezrin-radixin like (MERLIN) tumor suppressor)
- CADPS (calcium dependent secretion activator)
- GPC3 (glypican 3)
- ESR1 (estrogen receptor 1)
- MAD1L1 (mitotic arrest deficient 1 like 1)
- FDPS (farnesyl diphosphate synthase)
- ABCC8 (ATP binding cassette subfamily C member 8)
- KCNJ1 (potassium inwardly rectifying channel subfamily J member 1)
- CAB39 (calcium binding protein 39)
- PDK4 (pyruvate dehydrogenase kinase 4)
- GLRA1 (glycine receptor alpha 1)
- NOS1 (nitric oxide synthase 1)
- PCNA (proliferating cell nuclear antigen)
- DMD (dystrophin)
- CSK (C-terminal Src kinase)
- RYR2 (ryanodine receptor 2)
- TMEM18 (transmembrane protein 18)
- ADORA1 (adenosine A1 receptor)
- HSPA4 (heat shock protein family A (Hsp70) member 4)
- FNBP1L (formin binding protein 1 like)
- ADA (adenosine deaminase)
- UPP1 (uridine phosphorylase 1)
- PTPN11 (protein tyrosine phosphatase non-receptor type 11)
- TES (testin LIM domain protein)
- TP53 (tumor protein p53)
- KCNJ11 (potassium inwardly rectifying channel subfamily J member 11)
- KCNH2 (potassium voltage-gated channel subfamily H member 2)
- HSP90AA1 (heat shock protein 90 alpha family class A member 1)
- SPTA1 (spectrin alpha, erythrocytic 1)
- BUB1B (BUB1 mitotic checkpoint serine/threonine kinase B)
- AZGP1 (alpha-2-glycoprotein 1, zinc-binding)
- NT5E (5'-nucleotidase ecto)
- TNNC1 (troponin C1, slow skeletal and cardiac type)
- MC1R (melanocortin 1 receptor)
- F10 (coagulation factor X)
- ABCB1 (ATP binding cassette subfamily B member 1)
- MTHFR (methylenetetrahydrofolate reductase)
- NLRC5 (NLR family CARD domain containing 5)
- IRAK1 (interleukin 1 receptor associated kinase 1)
- BACE1 (beta-secretase 1)
- TPM2 (tropomyosin 2)
- AHCY (adenosylhomocysteinase)
- MYC (MYC proto-oncogene, bHLH transcription factor)
- ITGB2 (integrin subunit beta 2)
- KCNA2 (potassium voltage-gated channel subfamily A member 2)
- NLRP3 (NLR family pyrin domain containing 3)
- STK11 (serine/threonine kinase 11)
- KPNA1 (karyopherin subunit alpha 1)
- ACTN3 (actinin alpha 3)
- CXCL12 (C-X-C motif chemokine ligand 12)
- NOS3 (nitric oxide synthase 3)
- RARB (retinoic acid receptor beta)
- PLA2R1 (phospholipase A2 receptor 1)
- VAMP7 (vesicle associated membrane protein 7)
- BIRC2 (baculoviral IAP repeat containing 2)
- ANO2 (anoctamin 2)
- STING1 (stimulator of interferon response cGAMP interactor 1)
- GLI1 (GLI family zinc finger 1)
- ASIP (agouti signaling protein)
- UBE2N (ubiquitin conjugating enzyme E2 N)
- TRPV1 (transient receptor potential cation channel subfamily V member 1)
- C3AR1 (complement C3a receptor 1)
- KCNH5 (potassium voltage-gated channel subfamily H member 5)
- CACNA1H (calcium voltage-gated channel subunit alpha1 H)
- ERAP1 (endoplasmic reticulum aminopeptidase 1)
- MAD2L1 (mitotic arrest deficient 2 like 1)
- ADORA2A (adenosine A2a receptor)
- KCNJ2 (potassium inwardly rectifying channel subfamily J member 2)
- SH2D3C (SH2 domain containing 3C)
- SLC18A3 (solute carrier family 18 member A3)
- S100B (S100 calcium binding protein B)
- IRF7 (interferon regulatory factor 7)
- CACNA1E (calcium voltage-gated channel subunit alpha1 E)
- TOP1 (DNA topoisomerase I)
- SUFU (SUFU negative regulator of hedgehog signaling)
- UBE2D3 (ubiquitin conjugating enzyme E2 D3)
- PDCD6IP (programmed cell death 6 interacting protein)
- IFNAR1 (interferon alpha and beta receptor subunit 1)
- GRIK2 (glutamate ionotropic receptor kainate type subunit 2)
- CDC42 (cell division cycle 42)

Gene set: closed
